Organism: Homo sapiens
Source: ChEA3 tissue library, ovary
Content: genes co-expressed with the factor in samples of this tissue

Co-expressed genes (300):
FOXO1B, CXADRP3, RP11-669B18.1, HMGB3P18, GLI1, CCND2, RPS26P4, AC006026.9, MAB21L2, CDC42EP5, SLC10A4, PGPEP1L, BRINP3, CBX8, SGCZ, SHISAL2B, PTCH1, HGF, TERF1P2, CYSLTR2, NES, ARMC9, LBX1, CPT1C, ADAM11,
KREMEN2, PEBP1P1, MTND4P24, ZAR1, DDX43P3, PLPPR3, AC012358.4, PCOLCE, EVA1B, MAB21L1, ARMCX2, ATP8B2, DDX12P, RBM17P4, FZD8, CTD-2126E3.5, VMO1, PPP1R9B, CBX2, RP11-262H14.5, LHX8, PABPC1L, FREM2, RCOR2, GTPBP6,
HOXC6, TEX15, BAHCC1, TBX2, UBTFL10, LINC00265-3P, RPSAP63, CD248, HOXB9, NUTF2P6, CCDC74B, DIRAS1, NTF4, JAM3, SIX5, LONP1, FASN, RP11-17M15.2, PLPP7, GOLGA8M, ANKRD34A, RIPPLY2, LTBP4, CXXC4, PNKP,
RP11-776K3.1, ANO3, CASKIN1, RP11-475I24.9, B4GALNT4, CCR10, RP11-746P2.3, HOXB6, SYPL2, AL034550.1, SATB1, RP11-810K23.10, C2CD4C, HOXC10, WDR6, REPIN1, NR2F1, MAPK12, NME4, FUS, MEIOB, ISYNA1, EME2, ARHGEF40, LIN28B,
C16orf86, AC136616.1, FKBP10, SLC5A6, ZNF467, SLC7A5P1, PCDHB18P, FBXL19, CFH, NF1P8, SCARF2, NTN3, POLD1, ZBTB48, DENND4B, PLA2G3, FANCA, ARMCX4, PDZD4, WASH7P, RP11-66N11.6, DUSP9, DKKL1, ISL2, FGD1,
BOC, TIMM17BP1, HAPLN1, RHOXF1P3, ZNF598, RHBDL1, CCDC8, KAZALD1, INPP5E, HAND2, LIPG, DLG4, UBQLN4, HNRNPABP1, ZCCHC3, RNASEH1P1, PRM2, PRM3, FBP2, TEDC2, CD276, LDB1, SCAP, RP11-72I18.1, C19orf81,
CHERP, RP11-323I15.3, CNNM1, HTR1F, INTS1, RABL6, KMT5C, CELSR3, ITPRIPL1, ADGRL1, RP11-555K2.2, ZNF692, BRAT1, HCN3, IGF2BP1, DDR2, APBA2, CALHM4, GPSM1, CTD-2160D9.1, MINDY1, DLX2, PTPN23, AC005336.5, CEP131,
TBCD, MTND2P28, TCEA2, CPLANE2, CCDC78, DDX11, ERF, CIMAP1D, SALL4, OR4K7P, ESPNL, PWWP2AP1, MMRN1, RP11-485O14.1, PHC1P1, SLC29A2, RTN4R, TRBV26OR9-2, AC090958.1, PTH2, GNG8, ARF4P4, GFY, AMDHD2, SLC34A3,
KB-1269D1.8, FOXG1, SIX1, TBKBP1, KLHL17, RBM17P1, E4F1, CGB7, ZNF786, RP11-834C11.12, RPL23AP60, GCG, MCM2, OR7E103P, LHB, PLCXD1, DNAAF5, CDC50B, NR2F6, CALML6, NUCLEOLIN, VARS2, PKD1P6, GJA1, ZNF282,
CHTF18, GRK1, TSC2, HOXB5, FAAP100, MACROH2A2, RP11-12D5.5, ATP5MC1P1, FSCN2, ABCA7, ELOA3P, RP11-424E7.3, LCNL1, MIMS3P, FBXL7, RSAD1, PIDD1, SOCS2, PAX9, RP11-578F21.10, CICP14, NAA40, RP11-298I3.5, MED15P4, HCFC1,
RAD23BP2, DMPK, SYNGAP1, MEST, ASPNAT, RP11-671M22.4, SAMD11, GAB4, SMARCA4, LOC102724560, RPS5P3, MTA1, CCDC74A, TCF7L1, GEMIN8P2, HNRNPA3, PPAN-P2RY11, OR7E31P, DNMT3L, TTYH3, CHPF, TELO2, SAPCD2, CHPF2, COL26A1,
EPOP, SLC4A2, DMWD, EXD3, AP000344.4, RP11-435I10.5, AC092013.1, HTR2B, AMPD2, AC055876.1, CACNB1, SSPOP, ADGRB2, RTN2, AC079112.1, DIPK1B, SNX18P5, COL11A1, DVL3, MIR1915HG, CTB-50L17.10, DDX41, GPR137, TRMT2A, TMEM201

Transcription factor: FOXN4 (forkhead box N4)
